# amacrine cell differentiation (GO:0035881)

Organism: Danio rerio
Source: FishEnrichr library GO Biological Process GeneRIF Predicted zscore
Set type: genes predicted for the term from their co-expression with genes already linked to it

Genes (96):
- fus (FUS DNA/RNA binding protein)
- gja1b (gap junction protein alpha 1b)
- ascl1b (achaete-scute family bHLH transcription factor 1b)
- actl6a (actin like 6A)
- dlc (deltaC)
- vax2 (ventral anterior homeobox 2)
- dclk2a (doublecortin like kinase 2a)
- irx4a (iroquois homeobox 4a)
- fabp7a (fatty acid binding protein 7, brain, a)
- tox (thymocyte selection-associated high mobility group box)
- id1 (inhibitor of DNA binding 1, HLH protein)
- en2a (engrailed homeobox 2a)
- hdac1 (histone deacetylase 1)
- slc1a2b (solute carrier family 1 member 2b)
- rhoab (ras homolog gene family, member Ab)
- carm1 (coactivator associated arginine methyltransferase 1)
- cacna1ab (calcium voltage-gated channel subunit alpha1 Ab)
- slc17a7a (solute carrier family 17 member 7a)
- cacna1aa (calcium voltage-gated channel subunit alpha1 Aa)
- prim1 (DNA primase subunit 1)
- epha4a (eph receptor A4a)
- cdkn1ca (cyclin dependent kinase inhibitor 1Ca)
- ccdc136b (coiled-coil domain containing 136b)
- olig4 (oligodendrocyte transcription factor 4)
- sox2 (SRY-box transcription factor 2)
- ndrg4 (NDRG family member 4)
- maptb (microtubule-associated protein tau b)
- ccnd1 (cyclin D1)
- dbx1b (developing brain homeobox 1b)
- slc6a9 (solute carrier family 6 member 9)
- snap25a (synaptosome associated protein 25a)
- six3b (SIX homeobox 3b)
- crhb (corticotropin releasing hormone b)
- qkia (QKI, KH domain containing, RNA binding a)
- pax6b (paired box 6b)
- her5 (hairy-related 5)
- ssrp1a (structure specific recognition protein 1a)
- ewsr1a (EWS RNA binding protein 1a)
- gar1 (GAR1 ribonucleoprotein)
- ptmab (prothymosin alpha b)
- nusap1 (nucleolar and spindle associated protein 1)
- dmxl2 (Dmx like 2)
- elavl1a (ELAV like RNA binding protein 1a)
- hmx1 (H6 family homeobox 1)
- pax6a (paired box 6a)
- rad21a (RAD21 cohesin complex component a)
- pcna (proliferating cell nuclear antigen)
- hes6 (hes family bHLH transcription factor 6)
- sox19a (SRY-box transcription factor 19a)
- igf2bp1 (insulin like growth factor 2 mRNA binding protein 1)
- sox11b (SRY-box transcription factor 11b)
- slc4a4a (solute carrier family 4 member 4a)
- tardbp
- dld (deltaD)
- hes3 (hes family bHLH transcription factor 3)
- sox11a (SRY-box transcription factor 11a)
- foxi1 (forkhead box i1)
- olfm1a (olfactomedin 1a)
- cep290 (centrosomal protein 290)
- sae1 (SUMO1 activating enzyme subunit 1)
- c1qtnf4 (C1q and TNF related 4)
- rax (retina and anterior neural fold homeobox)
- fezf2 (FEZ family zinc finger 2)
- gbx2 (gastrulation brain homeobox 2)
- cdh2 (cadherin 2, type 1, N-cadherin (neuronal))
- vsx1 (visual system homeobox 1 homolog, chx10-like)
- isl2a (ISL LIM homeobox 2a)
- scn8aa (sodium channel, voltage gated, type VIII, alpha subunit a)
- LOC101883726
- sox3 (SRY-box transcription factor 3)
- cacng2a (calcium voltage-gated channel auxiliary subunit gamma 2a)
- arhgap1 (Rho GTPase activating protein 1)
- neurog1 (neurogenin 1)
- her8a (hairy-related 8a)
- cntn1b (contactin 1b)
- smo (smoothened, frizzled class receptor)
- dla (deltaA)
- shox (shox homeobox)
- e2f7 (E2F transcription factor 7)
- otx2b (orthodenticle homeobox 2b)
- nipblb (NIPBL cohesin loading factor b)
- nr2f1a (nuclear receptor subfamily 2, group F, member 1a)
- nr2f2 (nuclear receptor subfamily 2, group F, member 2)
- ascl1a (achaete-scute family bHLH transcription factor 1a)
- smarca4a (SWI/SNF related BAF chromatin remodeling complex subunit ATPase 4a)
- sptan1 (spectrin alpha, non-erythrocytic 1)
- aplnrb (apelin receptor b)
- mxtx2 (mix-type homeobox gene 2)
- nlk1 (nemo-like kinase, type 1)
- elavl4 (ELAV like RNA binding protein 4)
- klf17 (KLF transcription factor 17)
- mdka (midkine a)
- leo1 (LEO1 component of Paf1/RNA polymerase II complex)
- atp6v0cb (ATPase H+ transporting V0 subunit cb)
- tfap2a (transcription factor AP-2 alpha)
- camk2g1 (calcium/calmodulin dependent protein kinase II gamma 1)
